# apoptotic process involved in morphogenesis

Organism: Homo sapiens
Source: Harmonizome dataset GO Biological Process Annotations 2015
Set type: biological process

Any apoptotic process that contributes to the shaping of an anatomical structure. (Gene Ontology, GO_0060561)

Genes (17):
LEF1, LRP5, BCL2L11, JAG2, HAND2, CCN1, BAK1, NOTCH1, WNT7B, BAX, SCRIB, PPP2R1B, NKX2-5, SPI1, CRYAB, FGF4, FZD5

Link: http://amigo.geneontology.org/amigo/term/GO:0060561
